Organism: Homo sapiens
Source: Probes & Drugs

Targets (13):
- ABCB11 (ATP binding cassette subfamily B member 11): biochemical pActivity 4.68; cellular pActivity 4.69
- ABCC3 (ATP binding cassette subfamily C member 3): cellular pActivity 4.0
- CACNA1C (calcium voltage-gated channel subunit alpha1 C): biochemical pActivity 4.55
- CNR1 (cannabinoid receptor 1): cellular pActivity 4.77
- MME (membrane metalloendopeptidase): inhibitor; drug target
- NR1H2 (nuclear receptor subfamily 1 group H member 2): biochemical pActivity 5.22
- NR1H3 (nuclear receptor subfamily 1 group H member 3): biochemical pActivity 4.75
- NR1I2 (nuclear receptor subfamily 1 group I member 2): biochemical pActivity 5.06
- NR1I3 (nuclear receptor subfamily 1 group I member 3): biochemical pActivity 4.75
- NR3C1 (nuclear receptor subfamily 3 group C member 1): biochemical pActivity 5.2
- OPRK1 (opioid receptor kappa 1): biochemical pActivity 5.07
- PPARA (peroxisome proliferator activated receptor alpha): biochemical pActivity 4.54
- RARG (retinoic acid receptor gamma): cellular pActivity 5.02

Compound: RACECADOTRIL
